Structure: duodenum rostral part vascular element
Species: Mus musculus
Database: Alliance of Genome Resources curated wild-type expression
Identifier: EMAPA:17184
Parent terms: is a duodenum vascular element; part of duodenum rostral part
Aspect: anatomical structure

Genes expressed here (1):
- Gdnf (glial cell line derived neurotrophic factor): (TS23, RNA in situ) PMID:21267068
